PMC3248191__F7
Homo sapiens, Harmonizome dataset PFOCR Pathway Figure Associations 2024

Network Modeling of MDM2 Inhibitor-Oxaliplatin Combination Reveals Biological Synergy in wt-p53 solid tumors (Pathway Figure Optical Character Recognition, )

Study: PMC3248191
Link: https://pfocr.wikipathways.org/figures/PMC3248191__F7.html
Set type: pathway
Association: protein-pathway associations extracted from figures in published literature
Measurement: association by literature curation

Genes (9):
- CXCL1 (C-X-C motif chemokine ligand 1)
- CXCL5 (C-X-C motif chemokine ligand 5)
- FABP5 (fatty acid binding protein 5)
- FGF19 (fibroblast growth factor 19)
- HMOX1 (heme oxygenase 1)
- KRT18 (keratin 18)
- MAP3K8 (mitogen-activated protein kinase kinase kinase 8)
- NFKBIZ (NFKB inhibitor zeta)
- TNFAIP2 (TNF alpha induced protein 2)
